# tubal

Organism: Homo sapiens
Source: Harmonizome dataset GeneRIF Biological Term Annotations
Set type: biological term
Association: gene-biological term associations from literature-supported statements describing functions of genes
Measurement: association by literature curation

Genes (53):
ADAM12 ADM AQP9 BIRC5 BRCA1 BRCA2 CD14 CDH1 CDKN2A CGA CGB3 CHRNA7 CKB CKM CNR1 CTNNB1 CXCL8 CXCR1 CXCR2 DICER1 EBAG9 ESR1 ESR2 FAAH IFNG
IL10 IL1B IL1RN IL6 ITGA1 ITGB3 LAMC1 LIF LIFR MBL2 MKI67 MUC1 MUC16 NOS2 NTN1 PGF PGR PI3 PROKR1 PROKR2 SELL TERT TLR2 TLR4 TNF
TP53 VEGFA VHL
